# neurodevelopmental disorder with achalasia, polyneuropathy, and alacrima

Organism: Homo sapiens
Source: GenCC gene-disease validity submissions

Genes (1):
- NDC1 (NDC1 transmembrane nucleoporin): moderate (autosomal recessive, G2P) PMID:39003500

Identifier: MONDO:0979875
